Set: PMC8200445-JCSM-12-629-s002.xlsx-RET Vs disuse-Up RET And Disuse Modules RET
Species: Homo sapiens
Database: Enrichr library Rummagene kinases
Study: PMC8200445
Set type: gene sets mined from supplementary tables of open-access papers
Resource: https://rummagene.com/

Genes (78):
- ANXA1 (annexin A1)
- APLNR (apelin receptor)
- ARF3 (ARF GTPase 3)
- ARHGDIB (Rho GDP dissociation inhibitor beta)
- ARPC1B (actin related protein 2/3 complex subunit 1B)
- ARPC5 (actin related protein 2/3 complex subunit 5)
- ASAP2 (ArfGAP with SH3 domain, ankyrin repeat and PH domain 2)
- BGN (biglycan)
- CAP1 (cyclase associated actin cytoskeleton regulatory protein 1)
- CAV1 (caveolin 1)
- CCND1 (cyclin D1)
- CD34 (CD34 molecule)
- CD93 (CD93 molecule)
- CDH5 (cadherin 5)
- CLIC1 (CLIC family member 1)
- CLIC4 (CLIC family member 4)
- COL18A1 (collagen type XVIII alpha 1 chain)
- COL1A1 (collagen type I alpha 1 chain)
- COL1A2 (collagen type I alpha 2 chain)
- COL3A1 (collagen type III alpha 1 chain)
- COL4A1 (collagen type IV alpha 1 chain)
- COL4A2 (collagen type IV alpha 2 chain)
- COL5A2 (collagen type V alpha 2 chain)
- COL6A3 (collagen type VI alpha 3 chain)
- CRIP1 (cysteine rich protein 1)
- CTSK (cathepsin K)
- CYFIP1 (cytoplasmic FMR1 interacting protein 1)
- DAB2 (DAB adaptor protein 2)
- DPYSL2 (dihydropyrimidinase like 2)
- EEF1A1 (eukaryotic translation elongation factor 1 alpha 1)
- EEF1A1P5 (eukaryotic translation elongation factor 1 alpha 1 pseudogene 5)
- EMP1 (epithelial membrane protein 1)
- F2R (coagulation factor II thrombin receptor)
- FAT1 (FAT atypical cadherin 1)
- FSCN1 (fascin actin-bundling protein 1)
- GMFG (glia maturation factor gamma)
- GNG11 (G protein subunit gamma 11)
- HTRA1 (HtrA serine peptidase 1)
- IGFBP7 (insulin like growth factor binding protein 7)
- ITPR1 (inositol 1,4,5-trisphosphate receptor type 1)
- LAMA4 (laminin subunit alpha 4)
- LAMC1 (laminin subunit gamma 1)
- LAPTM5 (lysosomal protein transmembrane 5)
- LASP1 (LIM and SH3 protein 1)
- LY96 (lymphocyte antigen 96)
- LYN (LYN proto-oncogene, Src family tyrosine kinase)
- MARCKSL1 (MARCKS like 1)
- MSN (moesin)
- MYH10 (myosin heavy chain 10)
- MYOF (myoferlin)
- NID2 (nidogen 2)
- PARVA (parvin alpha)
- PDGFRB (platelet derived growth factor receptor beta)
- PECAM1 (platelet and endothelial cell adhesion molecule 1)
- PLS3 (plastin 3)
- PNP (purine nucleoside phosphorylase)
- PPIB (peptidylprolyl isomerase B)
- PXDN (peroxidasin)
- RAB31 (RAB31, member RAS oncogene family)
- RGL1 (ral guanine nucleotide dissociation stimulator like 1)
- S100A10 (S100 calcium binding protein A10)
- S100A11 (S100 calcium binding protein A11)
- SERPINH1 (serpin family H member 1)
- SH2B3 (SH2B adaptor protein 3)
- SPARC (secreted protein acidic and cysteine rich)
- STK10 (serine/threonine kinase 10)
- TAGLN2 (transgelin 2)
- TGFB1I1 (transforming growth factor beta 1 induced transcript 1)
- THBS4 (thrombospondin 4)
- THY1 (Thy-1 cell surface antigen)
- TIMP1 (TIMP metallopeptidase inhibitor 1)
- TIMP2 (TIMP metallopeptidase inhibitor 2)
- TMSB10 (thymosin beta 10)
- TMSB4X (thymosin beta 4 X-linked)
- TUSC3 (tumor suppressor candidate 3)
- TYROBP (transmembrane immune signaling adaptor TYROBP)
- VIM (vimentin)
- WIPF1 (WAS/WASL interacting protein family member 1)
